# entC ALE iModulon

Organism: Escherichia coli K-12 MG1655
Source: iModulonDB, dataset precise815
Method: independent component analysis of an RNA expression compendium
Expression variance explained: 0.06%

Member genes:
- entC (b0593): isochorismate synthase EntC [Coenzyme transport and metabolism]
- yneG (b1523): conserved protein YneG [Function unknown]
- glsB (b1524): glutaminase 2 [Amino acid transport and metabolism]
- sad (b1525): NAD(+)-dependent succinate semialdehyde dehydrogenase [Energy production and conversion]
- yneJ (b1526): putative LysR-type DNA-binding transcriptional regulator YneJ [Transcription]
- proQ (b1831): RNA chaperone ProQ [Signal transduction mechanisms]
- ypjK (b2635): CP4-57 prophage; uncharacterized protein YpjK
- ubiA (b4040): 4-hydroxybenzoate octaprenyltransferase [Coenzyme transport and metabolism]

Category: Unknown
